# HS600T

Organism: Homo sapiens
Source: Harmonizome dataset CCLE Cell Line Gene Expression Profiles
Set type: cell line
Association: gene-cell line associations by differential expression of gene across cell lines
Measurement: gene expression by microarray

High expression (252):
MOXD1 OPN1SW TRH MFAP5 MEDAG PTGIS ENG PI16 HAS1 ABI3BP SCUBE3 PAMR1 PRG4 ASPN PLAC9 NKAPL HSPB6 TEK ARSB C11orf87 FAM228A FAM20A TMEM200A GPR68 ADGRL4
CERCAM XG CLMP FBLN2 TWIST2 POSTN LACC1 FGF16 PXDC1 ADCY4 CTF1 OPCML LRRC32 EBF2 LOX MXRA8 IL6 FBN1 HEBP1 TIMP1 ADH1B TK2 ELN COX7A1 PTX3
NEK7 ABCA9 SVEP1 CD248 FBXL9P ADAMTS2 STX12 KCNK2 ITPRIP KCTD20 C1QTNF1 SLC31A2 CMKLR2 SEMA7A CACNB4 LRRN4CL EFEMP2 COL6A1 YIF1B ANGPTL1 CRLF1 BST1 FBLN5 LOC100507054 RMDN2
GREM1 HSPB7 PCOLCE2 ABCA8 RECK SGCG CDC42EP2 PHACTR2 CEMIP RCN3 YIPF5 SCRG1 SLC35B3 ADAMTSL1 LOC100507165 FMOD PGRMC2 COL15A1 PENK SGTB CYB5R3 CHSY3 IL33 BMPER MCFD2
PCYOX1 PGBD3 PLPP3 IFFO1 ADAMTS1 SLIT3 SEC24D HHIP ALPK2 HIC1 DOK1 FZD4 PRRX2 MARVELD1 PDGFRA VSTM4 RNF11 SYNC SOD3 KCTD12 PPP1R3C PLA2G5 BMERB1 COPZ2 NTM
VGLL3 SLC66A1LP VASN ACAN FGL2 RHBDF1 KCND2 CDH11 SYNE1 MRGPRF LRP10 RPS6KA2 PF4V1 LGMN CLEC3B GLB1L ITGBL1 FGF7 HSPB2 SFRP4 HAPLN1 HSPG2 FNDC1 LINC00545 CALHM2
GREM2 COL1A2 NAV1 PRAF2 ANPEP DNMT3L ANTXR2 KAZALD1 ACVRL1 BGN CH25H GINM1 DCN FANK1 TNFRSF11B METRNL CLIC4 LTBP2 CCL13 PDLIM5 SPAG9 EMX2OS SH3BGRL3 KDELR3 RGS4
ZNF503 SYT15 LIMS2 LPAR1 ACTRT3 ERCC6 FZD7 STAT1 PAPPA KRTAP1-5 SLC12A4 MXRA7 DNAJB4 CCDC80 CXCL6 SERPINB2 PODN HTR7P1 FOLR3 FOXC2 COMP TMEM115 IGFBP4 FHL1 ITGA11
TOR1B EPHA5 HSD11B1 SH3RF1 FAP LINGO3 COL5A3 GSTM5 DNASE1L3 LAMA2 FN1 NKIRAS1 WNT2 COL1A1 COL16A1 ATOH8 EMILIN2 IL1R1 SPMIP8 SMPD1 LRP1 MN1 ISLR FBXL5 ANO10
NGF RABGEF1 NAALADL1 COL3A1 DAZL CREB3L1 TBX15 EN1 PARVA VEPH1 LRRC15 ADAM12 TESK1 SEC31A RGN C1S CSGALNACT2 CYGB GNPDA2 TMEM263 FAM114A1 TSKS BMP6 GPX8 HECW2
NTN4 EHD2

Low expression (404):
ALK, CIMIP4, LACRT, IGLV9-49, LOC143188, LRFN1, ZSCAN23, TMEM86B, MIR4500HG, SHOC1, FLJ45513, PHF21B, LINC00113, DDX18, LOC100147773, PNLDC1, DGCR5, IQCC, GGT6, COLCA1, INSM2, ARF2P, SYNGR2, TARDBP, S100B,
HNRNPU, TYR, MAPK4, SSX5, PRR18, PIK3C2B, CA8, TET3, LMOD2, SERPINB12, TGM4, DCLRE1A, H4C2, PAQR6, MPL, IFNA10, NEU3, H3C2, NT5M, CHRM3, ZBTB39, TAF4, ADRA1B, KCNC1, SH2B2,
RPS6KA1, SP4, PIK3CG, TSEN54, FLVCR1, FAM3D, RPS16, LOC100507537, PDHA2, LINC01555, RIPPLY1, STAB2, POU4F2, LIX1, TBC1D22B, CIMAP2, SHF, GNG13, MYBPC1, PRR23E, DEFB118, TARS2, CIMIP1, CPSF6, NELL2,
ABLIM2, TEX47, ACSBG2, CEP95, BAHD1, PIGA, SCN3B, RSKR, TXLNG, C2orf15, ADGRV1, C21orf91-OT1, NR6A1, TPD52, LOC100506585, NDRG2, GJD2, KCNIP4, SPEN-AS1, EXOSC5, CYRIB, GABRA6, SELENOI, CNOT6, MTFP1,
PHF8, MRPS5, PHF10, SNHG4, HYDIN, FBXO24, CHKA, AKAP1, SLC37A4, LOC100652972, TMEM79, ADAM28, SERPINB11, TAF8, HMGCLL1, GPHB5, PAXBP1-AS1, PLAGL2, TTC28-AS1, BTK, FOXJ1, PTGES3, USP37, KCNH5, ZSWIM1,
SULT1A2, NLRP7, DDX55, MAMDC4, KIFC2, AMPD1, EPB41, CREBZF, FAU, LMO1, CA3, SNAI3, CLCA4, LINC02905, OR10J1, RNPS1, SIK1, DPH2, PIM2, ASB17, UGT2B15, MTMR4, DDX51, RBBP4, CIPC,
SNHG10, U2SURP, SLC26A6, R3HDML, MTF2, CALN1, ZNF252P-AS1, CTC1, CALHM1, SLC5A6, ZNF696, LRRC4B, LBR, STRBP, PTBP1, SNHG1, HLA-DRA, GABRG2, ZNF678, ANP32A, SLC22A16, NR1I3, TMEM221, MIR17HG, P2RY8,
ALDOB, CCL27, TIGD1, KIF5A, MCM3AP-AS1, PART1, LOC401442, ZBTB48, ANGPTL3, MAGEB18, KHDC4, FAM76B, MRTFB, MIR4453HG, MARCHF9, GTPBP3, DNA2, LRRC3B, LOC100506557, FGF17, RPS6KA5, MRPL21, LINC00311, CALML4, SLC6A1,
POGZ, LOC100131496, TICRR, TAF1C, L3MBTL4, PHOSPHO1, LOC100132356, SBK1, ZSCAN25, VN1R2, QTRT2, RPL11, CRYGC, SAPCD2, AFDN, ILF3, NEURL4, PARP1, GRAP2, PPAT, CDH24, ZFP62, GP2, LINC00051, ACOXL,
ZNF692, SCNN1G, REG4, FBXL6, WIPF3, TRIM36, CYP17A1, ELAVL3, CEP131, NEURL3, DENND11, GPR25, LOC100130964, OSBPL7, BRAF, NT5C3A, POU2F1, LSM2, PAX4, CD37, CDCA7, LHFPL4, TFAP4, SORBS1, HNRNPA3,
COX6C, PAXIP1, SET, UBE2I, POLR1B, RIPPLY2, ERMN, DCAF1, MGAT5B, KRT1, CLVS1, WDR97, H1-5, DNAJC5B, PHF6, RBM15, ZBTB33, RAB11FIP1, FBXO45, TRAP1, CPSF4, LINC00494, ANKZF1, CLSTN3, ACTL6B,
SNRNP200, RECQL4, NDUFV1, LINC00486, NR0B1, DUS1L, USP31, LOC100507599, CEACAM1, POLG2, CA6, FBL, JPT2, RPL23, RRP1B, NMBR, RPS24, TEX13B, RCC1, FCAMR, GPATCH1, TSGA13, HGFAC, SAFB, C1QL1,
COIL, RSPH1, LOC100294362, SEMA3B, C19orf48P, ZNF32-AS3, ACP4, LINC02961, NLRP6, TJAP1, CDHR3, PAFAH1B3, SLC7A10, HPN, CEACAM21, UPF3B, KCNJ4, LGALS8-AS1, CDC42SE2, TRIM11, BRICD5, AARS2, TCOF1, FER1L5, ATL2,
PPM1N, GHRLOS, C15orf62, C11orf21, ADAMTSL2, SSRP1, RAD9A, ACRV1, LOC100507316, ATXN7L3B, CCDC27, MDC1, TOP6BL, ZNF749, UTP18, OR51B5, FCRL4, PRPF38A, LOC401176, GUCA1B, C10orf95, FLRT1, SVOPL, AARSD1, GRM2,
FUT1, STK4, PIM3, FNDC11, PSMB3, EFNA3, BCL9, BRD7P3, NUP155, TRAV27, CELF1, PFDN6, KRT79, GABRB2, TTLL12, HEATR9, ACP3, TCERG1, LOC100506473, GLE1, NXPE4, DKC1, F12, CLEC16A, DHODH,
FKBP4, GJA8, S100A8, S1PR4, MDM4, CCSER1, SPRR2C, TUBBP5, TRIM24, MIF4GD, PRM3, LOC255654, SRSF1, GUSB, CCNJ, SLC19A1, OPRK1, ZXDC, BCL2L11, SFXN4, KCNV2, REM1, CHD7, CHML, PASK,
FLJ39080, LINC00305, EWSR1, HAUS5
